# AT4G25210

Organism: Arabidopsis thaliana
Source: AGRIS AtRegNet

Confirmed direct targets, PMID 25533953 (1):
PGSIP3
